H3K27ac_IMR90 (part 1 of 3)
Homo sapiens, Harmonizome dataset Roadmap Epigenomics Histone Modification Site Profiles

Set type: histone modification site profile
Association: gene-histone modification site profile associations by modification of histone near gene in cell or tissue
Measurement: histone DNA-binding by ChIP-seq

Genes (6221):
A2M, AAR2, AARS1, AARS2, AARSD1, AASDH, AASDHPPT, AASS, ABAT, ABCA11P, ABCA5, ABCB10, ABCB7, ABCB8, ABCC5, ABCD1, ABCD3, ABCE1, ABCF2, ABCG1, ABCG2, ABCG4, ABHD10, ABHD11, ABHD13,
ABHD14A, ABHD14A-ACY1, ABHD14B, ABHD17B, ABHD17C, ABHD18, ABHD6, ABI2, ABI3, ABITRAM, ABL2, ABLIM1, ABRACL, ABRAXAS1, ABT1, ABTB1, ABTB2, ACACA, ACAD10, ACAD11, ACAD8, ACAD9, ACADM, ACADS, ACADSB,
ACAT1, ACAT2, ACBD3, ACCS, ACE, ACER2, ACER3, ACO2, ACOT1, ACOT12, ACOT13, ACOT7, ACOT9, ACOX1, ACOX2, ACOX3, ACP1, ACP2, ACP3, ACSL1, ACSS1, ACTC1, ACTL6A, ACTR10, ACTR1A,
ACTR2, ACTR5, ACTR6, ACVR1, ACVR2A, ACVRL1, ACY1, ACYP2, ADAM23, ADAMTS14, ADAMTS3, ADAMTS7, ADAMTSL5, ADAT1, ADAT2, ADCK1, ADCK5, ADGRA3, ADGRL4, ADH1B, ADH5, ADI1, ADIPOR1, ADIPOR2, ADISSP,
ADK, ADNP, ADO, ADORA1, ADPRH, ADPRM, ADRB2, ADSL, AFAP1L1, AFDN, AFDN-DT, AFG1L, AFG3L1P, AFG3L2, AFTPH, AGA, AGAP11, AGBL2, AGBL3, AGFG2, AGGF1, AGK, AGL, AGO3, AGO4,
AGPAT4, AGPAT5, AGPS, AGTPBP1, AHCTF1, AHCYL2, AHI1, AHSA1, AIDA, AIG1, AIMP2, AIP, AIRE, AK2, AK3, AK8, AK9, AKAP10, AKAP13, AKAP5, AKAP7, AKAP9, AKIP1, AKIRIN2, AKR1A1,
AKR1B10, AKR1E2, AKT3, AKTIP, ALDH16A1, ALDH18A1, ALDH1A3, ALDH2, ALDH3A2, ALDH4A1, ALDH6A1, ALDH7A1, ALDOC, ALG1, ALG10, ALG10B, ALG11, ALG12, ALG14, ALG2, ALG3, ALG5, ALG6, ALG8, ALKBH1,
ALKBH3, ALKBH6, ALKBH8, ALOX5AP, ALPK1, ALPK2, ALS2, AMACR, AMDHD1, AMER1, AMIGO1, AMIGO2, AMMECR1L, AMOT, AMZ2P1, ANAPC1, ANAPC10, ANAPC16, ANAPC4, ANAPC7, ANGEL2, ANGPT4, ANKDD1A, ANKEF1, ANKFY1,
ANKH, ANKHD1, ANKHD1-EIF4EBP3, ANKIB1, ANKMY2, ANKRA2, ANKRD11, ANKRD12, ANKRD13C, ANKRD16, ANKRD17, ANKRD26, ANKRD27, ANKRD29, ANKRD31, ANKRD36, ANKRD36B, ANKRD37, ANKRD40, ANKRD42, ANKRD44, ANKRD46, ANKRD49, ANKS1B, ANKS3,
ANKS6, ANKZF1, ANO1, ANO10, ANTXR1, ANXA4, AOPEP, AOX1, AP1AR, AP1B1, AP1M1, AP1S2, AP1S3, AP2A1, AP3B1, AP3B2, AP3M1, AP3S1, AP3S2, AP4B1, AP4M1, AP5M1, AP5Z1, APBA3, APBB1,
APBB2, APBB3, APCDD1, APCDD1L, APEH, APEX1, APEX2, APH1B, API5, APLP2, APMAP, APOA5, APOBEC3B, APOBEC3D, APOBEC3F, APOM, APOO, APOOL, APPL1, APRT, APTX, AQP11, AQR, ARAP1, ARB2A,
ARCN1, AREL1, ARF3, ARF4, ARF6, ARFGAP2, ARFGEF1, ARFGEF2, ARFIP1, ARFIP2, ARG2, ARHGAP12, ARHGAP22, ARHGAP23, ARHGAP31, ARHGAP42, ARHGAP45, ARHGAP5, ARHGAP5-AS1, ARHGEF10, ARHGEF18, ARHGEF28, ARHGEF3, ARHGEF37, ARID3B,
ARID4A, ARID4B, ARID5B, ARIH1, ARIH2, ARK2N, ARL1, ARL14EP, ARL15, ARL16, ARL2, ARL2-SNX15, ARL2BP, ARL3, ARL4A, ARL6, ARL6IP6, ARMC10, ARMC2, ARMC6, ARMC9, ARMCX4, ARMH4, ARMS2, ARNT2,
ARPC1A, ARPC3, ARPC4, ARPC4-TTLL3, ARPIN, ARPIN-AP3S2, ARRB2, ARRDC1, ARRDC2, ARSA, ARSK, ARSL, ART5, AS3MT, ASAH2B, ASAP3, ASB13, ASB16-AS1, ASB2, ASB3, ASB7, ASB8, ASCC2, ASCC3, ASF1A,
ASH2L, ASNS, ASPHD1, ASPHD2, ASPSCR1, ASTE1, ASXL2, ASXL3, ATAD1, ATAD2, ATAD2B, ATAD3A, ATAD3B, ATAD5, ATE1, ATF2, ATF5, ATF6, ATF7IP, ATG10, ATG12, ATG13, ATG14, ATG16L1, ATG2A,
ATG2B, ATG3, ATG4B, ATG4C, ATG9A, ATIC, ATL2, ATM, ATOSA, ATOX1, ATP10D, ATP11A, ATP13A1, ATP1A1-AS1, ATP23, ATP5F1B, ATP5IF1, ATP5MC1, ATP5MC2, ATP5ME, ATP5MJ, ATP5MK, ATP5PB, ATP5PF, ATP5PO,
ATP6AP1, ATP6AP2, ATP6V0A2, ATP6V0CP3, ATP6V0D1, ATP6V1C1, ATP6V1D, ATP6V1E1, ATP6V1F, ATP6V1G1, ATP6V1G2, ATP6V1H, ATP8A1, ATP8B2, ATP8B3, ATP9B, ATPAF1, ATPSCKMT, ATR, ATRIP, ATRN, ATXN10, ATXN1L, ATXN7L1, ATXN7L2,
AUP1, AURKA, AURKAIP1, AURKB, AVL9, AVPI1, AXDND1, AXIN1, AZIN1, B3GALNT1, B3GALNT2, B3GALT2, B3GNT1, B3GNT4, B4GALNT2, B4GALNT4, B4GALT7, B9D2, BABAM1, BAD, BAG1, BAIAP2, BANF1, BANP, BATF3,
BBIP1, BBLN, BBOF1, BBS1, BBS12, BBS2, BBS4, BBS5, BBS7, BBS9, BCAM, BCAP29, BCAS2, BCAS3, BCCIP, BCKDHA, BCKDHB, BCL10, BCL2L12, BCL2L13, BCL3, BCLAF1, BCO1, BCS1L, BDNF-AS,
BET1, BEX4, BICC1, BICD1, BICD2, BICDL3P, BIRC3, BLM, BLMH, BLOC1S2, BLOC1S5, BLOC1S5-TXNDC5, BLTP2, BLVRB, BMAL1, BMI1, BMP2K, BMPER, BMPR1A, BMPR2, BMS1, BMS1P4, BNIP1, BNIP3, BOC,
BOD1L1, BOLA3, BOLA3-DT, BORCS8, BORCS8-MEF2B, BPHL, BPNT2, BPTF, BRAF, BRAP, BRCA1, BRCC3, BRD10, BRD3OS, BRD7, BRD8, BRD9, BRF1, BRF2, BRK1, BRME1, BRMS1L, BROX, BRPF1, BRPF3,
BRWD1, BSCL2, BSDC1, BTAF1, BTBD10, BTBD6, BTBD7, BTBD8, BTBD9, BTD, BTF3, BTF3L4, BTN3A1, BTN3A2, BTN3A3, BYSL, BZW2, C10orf88, C11orf58, C11orf65, C12orf43, C12orf56, C12orf60, C12orf75, C14orf119,
C14orf132, C14orf39, C14orf93, C15orf40, C16orf46, C16orf95, C17orf100, C17orf67, C18ORF21, C18orf32, C18orf54, C19orf12, C19orf25, C19orf44, C19orf47, C19orf48P, C1D, C1GALT1, C1GALT1C1, C1orf174, C1orf35, C1orf52, C1orf53, C1orf74, C1QTNF2,
C1R, C1RL, C1S, C20orf141, C21orf58, C21orf91, C22orf15, C22orf23, C2CD3, C2CD5, C2orf15, C2orf42, C2orf69, C3orf38, C3orf62, C3orf70, C4orf36, C4orf46, C5orf15, C5orf22, C5orf24, C5orf34, C5orf63, C6orf120, C6orf52,
C6orf89, C7, C8orf33, C8orf48, C8orf76, C8orf82, C9orf163, C9orf43, C9orf50, C9orf78, C9orf85, CA11, CA13, CA14, CAAP1, CAB39, CAB39L, CABCOCO1, CACHD1, CACNA1A, CACNA1C, CACNA2D1, CACNB2, CACNB3, CACTIN,
CACTIN-AS1, CADM4, CAGE1, CALCOCO2, CALCRL, CAMK2N2, CAMK4, CAMKMT, CAMSAP1, CAMSAP2, CAMTA2, CAND2, CANT1, CANX, CAP1, CAPN15, CAPN5, CAPRIN2, CAPS2, CAPZA1, CARD19, CARD8, CARD8-AS1, CARF, CARHSP1,
CARMIL1, CARMIL2, CARMIL3, CARS1, CASC15, CASC2, CASC3, CASD1, CASK, CASKIN2, CASP12, CASP8AP2, CAST, CASZ1, CAV1, CAV2, CAVIN3, CAVIN4, CBFA2T2, CBL, CBLB, CBR3, CBR4, CBX3, CBX7,
CBY1, CC2D1A, CC2D2A, CCDC102A, CCDC121, CCDC122, CCDC124, CCDC13, CCDC134, CCDC138, CCDC14, CCDC15, CCDC150, CCDC157, CCDC163, CCDC167, CCDC169, CCDC169-SOHLH2, CCDC171, CCDC174, CCDC180, CCDC181, CCDC186, CCDC191, CCDC22,
CCDC25, CCDC28A, CCDC28B, CCDC34, CCDC43, CCDC59, CCDC6, CCDC66, CCDC69, CCDC7, CCDC74A, CCDC74B, CCDC82, CCDC83, CCDC86, CCDC88A, CCDC9, CCDC92, CCDC93, CCDC97, CCL11, CCNB2, CCNE1, CCNE2, CCNG1,
CCNL1, CCNL2, CCNO, CCNQ, CCNT1, CCNT2, CCNYL1, CCPG1, CCRL2, CCSER2, CCT2, CCT4, CCT5, CCT6A2P, CCT6B, CCT7, CCT8, CCZ1, CCZ1B, CD164, CD320, CD46, CD55, CD58, CD99L2,
CD99P1, CDADC1, CDC14A, CDC20B, CDC23, CDC25A, CDC26, CDC37, CDC37L1, CDC40, CDC42BPB, CDC42EP5, CDC42SE1, CDC50CP, CDC5L, CDCA7, CDIN1, CDK1, CDK11A, CDK11B, CDK13, CDK19, CDK20, CDK2AP2, CDK5R1,
CDK5RAP1, CDK5RAP2, CDK8, CDKAL1, CDKL2, CDKL3, CDKL4, CDKN2B, CDKN2B-AS1, CDNF, CDO1, CDON, CDPF1, CDYL2, CEBPG, CEBPZ, CENATAC, CENPA, CENPBD1P, CENPC, CENPE, CENPH, CENPK, CENPL, CENPN,
CENPO, CENPP, CENPQ, CENPS, CENPS-CORT, CENPW, CEP104, CEP126, CEP131, CEP135, CEP152, CEP162, CEP19, CEP192, CEP250, CEP290, CEP295, CEP350, CEP41, CEP43, CEP44, CEP55, CEP57, CEP57L1, CEP68,
CEP70, CEP72, CEP76, CEP83, CEP85, CEP89, CEP97, CEPT1, CERK, CERS2, CERS4, CERS6, CES2, CETN2, CETN3, CFAP119, CFAP184, CFAP206, CFAP20DC, CFAP263, CFAP298, CFAP300, CFAP36, CFAP410, CFAP418,
CFAP43, CFAP45, CFAP46, CFAP52, CFAP53, CFAP57, CFAP61, CFAP68, CFAP69, CFAP70, CFAP77, CFDP1, CFL1P1, CFLAR-AS1, CGGBP1, CGN, CGRRF1, CH25H, CHAC2, CHAMP1, CHCHD1, CHCHD10, CHCHD2, CHCHD5, CHCHD6,
CHD6, CHD8, CHD9, CHERP, CHFR, CHI3L1, CHI3L2, CHIC1, CHIC2, CHKA, CHKB, CHKB-CPT1B, CHLSN, CHM, CHMP1A, CHMP2B, CHMP3, CHMP5, CHN1, CHPT1, CHRAC1, CHRDL2, CHRNA5, CHST10, CHST14,
CHST7, CHTF18, CHTF8, CHUK, CIAO1, CIAO2B, CIAPIN1, CIB1, CIB2, CIBAR1-DT, CIMAP1C, CIMAP3, CIMIP6, CINP, CIP2A, CIPC, CIRSR, CISD2, CISH, CIT, CKAP5, CKS2, CLASP1, CLASP2, CLASRP,
CLCC1, CLCF1, CLCN3, CLCN4, CLCN7, CLDN23, CLEC11A, CLEC2B, CLGN, CLHC1, CLIC4, CLIP1, CLIP2, CLIP3, CLK2, CLMN, CLN3, CLNS1A, CLOCK, CLP1, CLPB, CLPTM1L, CLPX, CLSTN3, CLTC,
CLTCL1, CLUHP3, CLXN, CLYBL, CMC1, CMC4, CMSS1, CMTM4, CMYA5, CNBP, CNDP2, CNEP1R1, CNIH2, CNKSR3, CNNM4, CNOT10, CNOT4, CNOT6L, CNOT7, CNPY2, CNPY4, CNTLN, CNTROB, COA1, COA5,
COA6, COA7, COBLL1, COG2, COG3, COG4, COG5, COG7, COG8, COL14A1, COL16A1, COL24A1, COL27A1, COL4A5, COL4A6, COL8A1, COL9A2, COMMD1, COMMD10, COMMD2, COMMD3, COMMD3-BMI1, COMMD4, COMMD6, COMMD9,
COP1, COPB1, COPB2, COPE, COPG1, COPG2, COPS2, COPS4, COPS7B, COPS8, COPS9, COPZ1, COQ10B, COQ2, COQ3, COQ5, COQ7, COQ8B, COQ9, CORO1A, CORO2A, COX11, COX14, COX15, COX16,
COX17, COX20, COX4I1, COX5B, COX6A1, COX7A2, COX7C, COXFA4, CPA4, CPA6, CPAP, CPD, CPEB1, CPEB3, CPLANE1, CPLANE2, CPM, CPNE1, CPNE2, CPNE7, CPOX, CPPED1, CPQ, CPSF1, CPSF2,
CPSF3, CPSF4, CPSF6, CPSF7, CPT1B, CPT1C, CPTP, CRAT, CRBN, CREB3L4, CREBBP, CREBL2, CRELD1, CRELD2, CRIPT, CRLF3, CRYBB2P1, CRYL1, CRYZ, CS, CSDE1, CSF1R, CSNK1D, CSNK1G1, CSNK1G2,
CSNK2A1, CSNK2A2, CSRP2, CSTF1, CSTF2, CSTF2T, CSTPP1, CTAG2, CTC1, CTDP1, CTDSPL, CTDSPL2, CTH, CTNNAL1, CTNNBIP1, CTNNBL1, CTNS, CTPS1, CTR9, CTSH, CTSL, CTSO, CTSZ, CTU1, CTU2,
CUEDC1, CUL2, CUL3, CUL4A, CUTC, CWC15, CWC25, CWF19L1, CWF19L2, CXADR, CXCL1, CXCL16, CXCL2, CXCL3, CXCL5, CXCL6, CYB561, CYB561D2, CYB5D2, CYB5R1, CYB5R2, CYB5R5, CYFIP1, CYFIP2, CYP27A1,
CYP2U1, CYP39A1, CYP4V2, CYP51A1, CYRIB, CYTH1, CYTH2, D2HGDH, DAAM2, DACT1, DAD1, DAGLA, DAP3, DAPK2, DARS2, DBF4, DBF4B, DBI, DBNL, DBR1, DBT, DCAF1, DCAF11, DCAF16, DCAF4,
DCAF6, DCAKD, DCDC1, DCHS1, DCK, DCLRE1B, DCP1A, DCPH1, DCPS, DCTD, DCTN3, DCTN5, DCTN6, DCTPP1, DCUN1D1, DCUN1D2, DCUN1D5, DCXR, DDIT4, DDIT4L, DDN, DDOST, DDX10, DDX11L2, DDX12P,
DDX18, DDX19A, DDX19B, DDX20, DDX21, DDX23, DDX24, DDX27, DDX31, DDX3X, DDX42, DDX46, DDX49, DDX5, DDX50, DDX51, DDX54, DDX55, DDX59, DDX6, DDX60, DEAF1, DECR1, DEDD, DEF6,
DEF8, DEK, DELE1, DEMA1, DENND2C, DENND4A, DENND5A, DENND5B, DENND6A, DENND6B, DEPDC5, DEPTOR, DERL2, DESI1, DET1, DFFA, DFFB, DGAT2, DGCR6, DGKD, DGKE, DGKI, DGUOK, DHDDS, DHDH,
DHFR, DHFR2, DHODH, DHPS, DHRS1, DHRS11, DHRS3, DHRS4, DHRS4L1, DHRS4L2, DHRS7B, DHX29, DHX30, DHX35, DHX36, DHX38, DHX40, DHX57, DHX8, DICER1, DICER1-AS1, DIMT1, DIP2A, DIPK1A, DIRAS3,
DIS3, DIS3L2, DISC1, DISP1, DISP2, DISP3, DIXDC1, DKC1, DLC1, DLD, DLEU2, DLG5, DLX1, DMAC2, DMAC2L, DMAP1, DMC1, DMXL2, DNAAF1, DNAAF10, DNAAF11, DNAAF4-CCPG1, DNAAF5, DNAAF8, DNAAF9,
DNAH14, DNAH7, DNAI3, DNAI4, DNAJA1, DNAJA2, DNAJA3, DNAJB11, DNAJB14, DNAJB9, DNAJC10, DNAJC12, DNAJC13, DNAJC14, DNAJC15, DNAJC17, DNAJC18, DNAJC19, DNAJC22, DNAJC24, DNAJC25, DNAJC25-GNG10, DNAJC27, DNAJC27-AS1, DNAJC28,
DNAJC3, DNAJC30, DNAJC5, DNAJC9, DNAJC9-AS1, DNAL1, DNAL4, DNALI1, DNM1L, DNM1P46, DNM3, DNM3OS, DNPH1, DNTTIP2, DOCK5, DOK4, DOK6, DOLPP1, DONSON, DORIP1, DPCD, DPH2, DPH3, DPH5, DPH6,
DPH7, DPM1, DPM3, DPP3, DPP7, DPP9, DPY19L2, DPY19L2P2, DPY19L3, DPY19L4, DPY30, DRAM1, DRAM2, DRC1, DRC5, DRC9, DRG1, DROSHA, DRP2, DSCC1, DSN1, DSP, DTL, DTNB, DTWD2,
DTX2, DTX3, DTX3L, DUS1L, DUS2, DUSP11, DUSP18, DUSP19, DUSP23, DUSP3, DUSP6, DUSP8, DUT, DYM, DYNC1LI1, DYNC2H1, DYNC2I1, DYNC2I2, DYNLRB1, DYNLRB2, DYNLT2, DYNLT2B, DYNLT3, DYNLT4, DYNLT5,
DYRK3, DZANK1, DZIP3, E2F1, E2F4, E2F5, E2F6, E2F7, E4F1, EAF1, EAF2, EAPP, EARS2, EBAG9, EBF1, EBI3, EBP, EBPL, ECD, ECE2, ECHDC1, ECHS1, ECI1, ECI2, ECM1,
ECSIT, EDC3, EDEM1, EDEM2, EDEM3, EDF1, EDN1, EDRF1, EEF1A1, EEF1AKMT1, EEF1AKMT2, EEF1AKMT3, EEF1B2, EEF1D, EEF2KMT, EEIG2, EFCAB14, EFCAB6, EFCAB7, EFHD1, EFL1, EFNA4, EFNB3, EFR3A, EFS,
EGFEM1P, EGLN3, EGR1, EHD4, EHHADH, EID3, EIF1AD, EIF1AX, EIF2A, EIF2AK4, EIF2B1, EIF2B2, EIF2B3, EIF2B5, EIF2D, EIF2S3, EIF3A, EIF3D, EIF3E, EIF3F, EIF3I, EIF3J, EIF3K, EIF3L, EIF4A2,
EIF4A3, EIF4B, EIF4E2, EIF5, EIF5A2, ELAC2, ELF3, ELMO2, ELMOD2, ELMOD3, ELOB, ELOC, ELOF1, ELOVL1, ELOVL2, ELOVL3, ELP1, ELP2, ELP3, ELP4, EMC1, EMC10, EMC2, EMC3, EMC4,
EMC7, EMC8, EME2, EMILIN2, EMP1, EMP2, EMSY, ENC1, ENDOD1, ENDOV, ENG, ENGASE, ENO4, ENOX1, ENPP1, ENSA, ENTPD3-AS1, ENTPD5, ENTPD6, ENTR1, EP300, EP400P1, EPB41L4A-AS1, EPB41L5, EPC2,
EPCIP-AS1, EPG5, EPHA4, EPHB6, EPM2A, EPM2AIP1, EPN1, EPRS1, EPS15L1, EPSTI1, ERAL1, ERAP1, ERBB2, ERBB3, ERBIN, ERCC1, ERCC3, ERCC4, ERCC6, ERCC6L, ERCC6L2, EREG, ERG28, ERGIC2, ERGIC3,
ERH, ERI2, ERI3, ERICH1, ERICH6, ERLEC1, ERLIN1, ERMAP, ERMARD, ERMP1, ERN1, ERO1A, ERP29, ERP44, ERV3-1, ERVMER34-1, ESR2, ESRRA, ESYT1, ETF1, ETFDH, ETFRF1, ETNK2, ETV5, EVA1C,
EXO5, EXOC1, EXOC2, EXOC3-AS1, EXOC5, EXOC6, EXOC8, EXOG, EXOSC1, EXOSC10, EXOSC2, EXOSC3, EXOSC6, EXOSC7, EXOSC8, EXOSC9, EXPH5, EXTL2, EZH2, F2RL2, F7, FAF2, FAHD1, FAHD2A, FAIM,
FAIM2, FAM110A, FAM111B, FAM114A2, FAM117A, FAM117B, FAM120A, FAM120B, FAM124A, FAM135A, FAM13B, FAM13C, FAM149A, FAM149B1, FAM151B, FAM156A, FAM161A, FAM161B, FAM167B, FAM168A, FAM168B, FAM171B, FAM174A, FAM184B, FAM204A,
FAM20B, FAM216A, FAM218A, FAM220A, FAM221A, FAM221B, FAM222A, FAM222B, FAM229B, FAM234B, FAM241A, FAM24B, FAM24B-CUZD1, FAM32A, FAM3C, FAM53A, FAM53B, FAM66B, FAM76A, FAM86C1P, FAM86C2P, FAM86HP, FAM89A, FAM91A1, FAN1,
FANCE, FANCF, FANCI, FANCL, FANCM, FANK1, FAP, FARP2, FARS2, FARSB, FAS, FASTKD2, FASTKD3, FASTKD4, FAT4, FAU, FAXC, FAXDC2, FBLN7, FBN2, FBXL12, FBXL13, FBXL18, FBXL19-AS1, FBXL3,
FBXL5, FBXL6, FBXL9P, FBXO11, FBXO15, FBXO17, FBXO2, FBXO22, FBXO25, FBXO3, FBXO30, FBXO31, FBXO33, FBXO34, FBXO36, FBXO4, FBXO45, FBXO46, FBXO48, FBXO5, FBXO8, FBXW11, FBXW2, FBXW8, FBXW9,
FCF1, FCHSD1, FCHSD2, FCSK, FDFT1, FDPS, FDX2, FDXACB1, FDXR, FECH, FEM1A, FEN1, FER, FER1L5, FERMT2, FERRY3, FGD6, FGF1, FGF14-IT1, FGF5, FGFR1OP2, FGGY, FGL2, FHIP1B, FHIT,
FHOD3, FICD, FIG4, FIGN, FIGNL1, FILIP1L, FIP1L1, FIRRM, FKRP, FKTN, FLII, FLJ13224, FLJ30679, FLJ37035, FLJ42351, FLJ42393, FLRT3, FLT3LG, FLVCR1, FLVCR1-DT, FLVCR2, FLYWCH2, FMC1, FMN1, FMO4,
FMO5, FMR1, FN3K, FN3KRP, FNBP1, FNBP1L, FNBP4, FNDC4, FNIP1, FNIP2, FOS, FOXO4, FOXQ1, FOXRED1, FOXRED2, FPGT, FPGT-TNNI3K, FRA10AC1, FRAT1, FRG1, FRG1BP, FRMD8, FRMPD4, FRS2, FRY,
FRZB, FSAF1, FSD1, FSD1L, FTCDNL1, FTO, FTSJ1, FTSJ3, FUBP3, FUCA2, FUNDC1, FUOM, FUT4, FXYD5, FYRD1, FZD3, FZD5, G0S2, G2E3, GAA, GAB1, GABARAPL2, GABPA, GABPB1, GABPB2,
GAL3ST4, GALE, GALK2, GALM, GALNS, GALNT10, GALNT11, GALNT4, GALNT5, GAMT, GAN, GANC, GAPVD1, GAREM1, GARIN5A, GART, GAS1, GAS2L3, GAS7, GATAD2A, GATAD2B, GATB, GATD3, GBF1, GBP2,
GBP3, GCA, GCC2, GCFC2, GCNT2, GDAP1, GDAP2, GDF5, GDI2, GDPD5, GEMIN2, GEMIN4, GEMIN7, GEMIN8, GEMIN8P4, GEN1, GET1, GET3, GFM1, GFM2, GFOD1, GFOD2, GFPT1, GFPT2, GFUS,
GGCT, GGH, GGPS1, GGT5, GGT7, GHDC, GHITM, GHR, GID4, GIGYF2, GIN1, GINM1, GINS2, GINS4, GIPC1, GJA3, GK5, GKAP1, GLA, GLB1, GLE1, GLI3, GLI4, GLIPR1, GLIPR1L1,
GLIPR1L2, GLIPR2, GLIS3, GLMN, GLMP, GLO1, GLOD4, GLRB, GLT8D1, GLUD1, GLYCTK, GLYR1, GM2A, GMCL1, GMDS, GMEB1, GMEB2, GMIP, GMPPB, GMPR2, GNAI3, GNAO1, GNAQ, GNAS-AS1, GNAZ,
GNB1, GNE, GNG11, GNG3, GNL2, GNL3L, GNPAT, GNPDA1, GNPTG, GNRHR2, GNS, GOLGA1, GOLGA2, GOLGA3, GOLGA5, GOLM2, GOLPH3L, GOLT1B, GON7, GOPC, GOSR1, GOSR2, GOT1, GPAA1, GPALPP1,
GPAM, GPAT3, GPAT4, GPATCH11, GPATCH2, GPATCH2L, GPATCH3, GPATCH4, GPBP1, GPBP1L1, GPC4, GPCPD1, GPD1L, GPHRA, GPHRB, GPKOW, GPM6B, GPN1, GPN3, GPR137B, GPR137C, GPR153, GPR155, GPR161, GPR162,
GPR173, GPR176, GPR180, GPR39, GPR63, GPRASP1, GPRASP3, GPX7, GPX8, GRAMD1A, GRAMD1C, GRAMD2A, GREM2, GRHL1, GRIA1, GRIPAP1, GRK3, GRK4, GRK6, GRPEL2, GRWD1, GSDMC, GSDMD, GSK3B, GSPT2,
GSS, GSTA4, GSTCD, GSTK1, GSTM2, GSTM4, GSTO2, GTF2A2, GTF2B, GTF2E1, GTF2F1, GTF2F2, GTF2H1, GTF2H2C, GTF2H2C_2, GTF2H3, GTF3C1, GTF3C2, GTF3C3, GTF3C4, GTF3C5, GTF3C6, GTPBP10, GTPBP8, GTSE1,
GTSE1-DT, GUCD1, GUF1, GUSB, GUSBP1, GUSBP11, GUSBP2, GUSBP4, GUSBP5, GXYLT1, H1-0, H1-10, H1-10-AS1, H2AC15, H2AC19, H2AC20, H2AC25, H2AC4, H2AC6, H2AC8, H2AZ2, H2BC10, H2BC18, H2BC21, H2BC26,
H2BC4, H2BC5, H2BC6, H2BC8, H2BC9, H3-3A, H3C11, H3P6, H4C12, H4C15, H4C8, H6PD, HACD1, HACD2, HACD4, HACL1, HADHA, HADHB, HAGH, HAP1, HAPSTR1, HAR1B, HARBI1, HARS1, HARS2,
HAS2, HAUS2, HAUS3, HAUS4, HAUS5, HAUS6, HAX1, HBD, HBS1L, HCFC2, HCG11, HCG25, HDAC1, HDAC11, HDAC2, HDAC3, HDAC4, HDAC5, HDAC6, HDAC8, HDDC2, HDHD2, HDHD5-AS1, HDLBP, HDX,
HEATR1, HEATR5A, HEATR5B, HEBP1, HEBP2, HECTD1, HECTD2, HECTD4, HELB, HELLS, HELQ, HELZ, HELZ2, HENMT1, HEPACAM, HERC1, HERC2P2, HERC3, HES6, HES7, HEXA, HEXA-AS1, HEXD, HEY1, HGS,
HHIP, HHIPL1, HIBADH, HIGD1A, HIGD2A, HIGD2B, HIKESHI, HILPDA, HINFP, HIP1R, HIRA, HLA-H, HLA-L, HLCS, HLTF, HMBOX1, HMCES, HMGA1P7, HMGB2, HMGCL, HMGCR, HMGCS1, HMGN1, HMGN4, HMGN5,
HNMT, HNRNPA1, HNRNPA1L2, HNRNPA1P10, HNRNPA2B1, HNRNPA3, HNRNPC, HNRNPD, HNRNPDL, HNRNPH1, HNRNPH2, HNRNPH3, HNRNPK, HNRNPU, HNRNPUL2, HNRNPUL2-BSCL2, HOATZ, HOMER1, HOMEZ, HOOK2, HOOK3, HOXA9, HP1BP3, HPDL, HPRT1
